# Myc-Max complex

Organism: Rattus norvegicus
Source: Gene Ontology annotations
Aspect: cellular component
Evidence codes: IBA biological aspect of ancestor; ISO sequence orthology

A transcription factor complex that consists of a heterodimer of the bHLH-ZIP proteins Myc and Max.

Genes annotated directly (3):
- Myc (MYC proto-oncogene, bHLH transcription factor): part of, IBA; ISO
- Max (MYC associated transcriptional regulator X): is active in, ISO | part of, ISO
- Mycn (MYCN proto-oncogene, bHLH transcription factor): part of, ISO

Identifier: GO:0071943
Parent terms: is a RNA polymerase II transcription regulator complex
